Organism: Homo sapiens
Source: DisGeNET, curated associations
Class: Disease or Syndrome

Associated genes (10):
- TTR (transthyretin): score 0.50; CTD; 1 papers
- ACHE (acetylcholinesterase (Yt blood group)): score 0.40; CTD; 1 papers
- APOE (apolipoprotein E): score 0.40; CTD; 1 papers
- APP (amyloid beta precursor protein): score 0.40; CTD; 1 papers
- GSN (gelsolin): score 0.40; GENOMICS_ENGLAND; 1 papers
- PSEN1 (presenilin 1): score 0.40; CTD; 1 papers
- HMOX1 (heme oxygenase 1): score 0.32; GENOMICS_ENGLAND; 1 papers
- APOC3 (apolipoprotein C3): score 0.31; GENOMICS_ENGLAND; 1 papers
- APOC2 (apolipoprotein C2): score 0.30; GENOMICS_ENGLAND; 1 papers
- ZDHHC13 (zDHHC palmitoyltransferase 13): score 0.30; CTD; 1 papers

Disease: Amyloidosis
UMLS: C0002726
